Organism: Gallus gallus
Source: Gene Ontology annotations
Aspect: molecular function
Evidence codes: IBA biological aspect of ancestor; IEA electronic annotation; ISS sequence or structural similarity

Genes annotated directly (3):
- CUTC: enables, IBA
- LOXL2 (lysyl oxidase like 2): enables, IEA; ISS
- PRNP (prion protein): enables, ISS; IBA

Genes annotated directly: enables, IEA; IBA (6):
AOC3, SOD1, ATP7B, AOC1, ATP7A, CCS

Genes annotated directly: enables, IEA (23):
A0A8V0YTD1 APOA4 COA6 COMMD1 COX11 COX17 CP DBH F5 GPC1 HEPH HEPHL1 LOX LOXL1 LOXL3 LOXL4 MOXD1 MT-CO2 PAM PARK7 SLC31A1 SOD3 TYR

Further genes annotated to more specific terms (3):
- SNCG (synuclein gamma)
- SNCB (synuclein beta)
- SUMF1 (sulfatase modifying factor 1)

GO term: copper ion binding
Binding to a copper (Cu) ion.
Identifier: GO:0005507
Synonyms: copper binding
Parent terms: is a transition metal ion binding
Child terms with annotated genes: cupric ion binding (2); cuprous ion binding (4)
